Epo (erythropoietin)
Mus musculus, TFLink, small- and large-scale evidence

Targets (2):
- Ccm2 (cerebral cavernous malformation 2)
- Osm (oncostatin M)
